Organism: Homo sapiens
Source: miEAA, NPInter mature

microRNAs (4):
- hsa-miR-654-3p
- hsa-miR-548m
- hsa-miR-125b-5p
- hsa-miR-579-3p

microRNA set: TEF
